# Familial benign chronic pemphigus ORPHA:2841

Organism: Homo sapiens
Source: Enrichr library Orphanet Augmented 2021
Set type: genes associated with a disease
Resource: http://www.orphadata.org/

Genes (101):
AFF4 DYNC1LI2 SLC35F5 SLC30A9 CDC50A BMPR2 NCKAP1 ITGAV OPA1 ZMYM4 CAMSAP2 ALS2 DYNC1H1 DPY19L4 TANC1 ARL1 TNPO1 KTN1 UBQLN1 IBTK G3BP2 RAB3GAP1 MATR3 ANKIB1 SEPTIN11
ECPAS LMAN1 COPB1 USO1 RDX MAP4K3 HECTD1 SMARCAD1 BPNT2 PANK3 IPO7 MAP4K5 DCTN4 EIF4G2 SELENOI FKTN ATP2C1 TMTC3 TWSG1 CAPRIN1 UBA6 KIF5B PTPN11 SCARB2 DYNC1I2
VEZT LCA5 SCAMP1 PRKCI SPIN1 ARFGEF2 CANX DNM1L ADAM9 ATP2A2 ZC3H12C TRIP12 CLDN12 PKD2 HS2ST1 TWF1 EXOC5 GPR107 SCYL2 TM9SF3 HDLBP DOCK7 MIB1 CLTC CTTNBP2NL
PGM3 PALS1 COG6 MFN1 CAND1 RANBP2 KCTD3 COPB2 XPO1 SEPTIN2 SPIRE1 GFPT1 AZIN1 MTMR2 CLCN3 CLIC4 ZBTB41 LARP4 ATP13A3 SKIC3 ZNF664 DLG1 ARHGAP5 CALU COPA
SUCO
